MBNL2 (muscleblind like splicing regulator 2)
Homo sapiens, ChEA3, GTEx co-expression library

Content: the 300 genes whose expression follows the factor's most closely across GTEx samples

Co-expressed genes (300):
KIDINS220, TMEM106B, FRS2, ZMYND11, SERINC1, DCAF15, PCDHB4, PPP4C, PCNX3, ZDHHC17, PCNP, MPDZ, ARPC2, DDHD2, SH3BP1, ZFR, FAM13C, PLAGL2, PTK2, OSBPL1A, PPP1CA, SIRT7, FMNL2, EID1, RPRD1A,
PRRG1, DUS2, FBXO46, FGD5-AS1, POLD1, SPART, TRAPPC14, CTDP1, CHFR, LCA5, MIGA1, CSK, CHIC1, C5orf24, BMI1, PIGS, DEF6, DCTN6, TRIM23, KLHDC1, CHMP1A, SGCE, NBEAL2, ABT1, SCAMP2,
MOCS2, BRMS1, TTLL7, PPP1R9A, ZNF707, PJA2, ARMC1, ARHGAP27, BAZ1A, CAMSAP2, LMBRD1, SEC62, CDC42BPA, DHX8, DTX2, CASP2, ATF2, LARP6, TMEM102, IGIP, ZNF280D, SYK, SCAMP1, TONSL, LYPLA2,
TACC3, KIF22, UBN1, DENND2D, B3GALT4, SGCB, KBTBD3, RNPEP, LMCD1-AS1, GATAD2A, TMEM126B, ARMCX3, ZDHHC12, RFTN2, CASD1, SF3B4, MINDY3, GRN, CCDC97, SRPK1, FAM199X, CCNK, ZNF101, DBNL, RAVER1,
TOR2A, ZFYVE16, POLR2M, ARMCX1, MACROH2A1, CLIC1, MICU3, EZH2, DAPP1, QKI, ZNF296, GOLM2, PTPN11, MAGI2, TRIM14, ARRDC1, MARK2, CAPZA1, LRCH2, ABRACL, SNRPB, EDIL3, E2F2, YIPF6, RHEB,
APEX2, GLE1, RIPK3, TBC1D12, LANCL1, SMPD2, TERF1, GNAQ, ZNF25, DNAAF9, ZDHHC5, MTUS1, REEP4, MAPRE2, ALYREF, ARID3B, GTF3C2, TLCD5, TYSND1, BRPF1, ZBTB7B, ZBTB41, ZCCHC24, TRADD, DGKA,
WDR55, FBXW11, GALNS, PRTFDC1, HCP5, VPS25, ARF6, ZNF568, RAD9A, NUCKS1, NDOR1, CCDC137, MRFAP1, FAM66C, ENPP4, BAK1, ZDHHC15, SLC49A3, N4BP1, RALY, ZNF536, PCDHB10, VAMP8, FTO, SEC22C,
ELF4, AP5Z1, ANKRD46, NLGN1, STXBP2, DNM2, FANCD2, E2F4, NFYB, PACS2, RAB35, KDM2A, NKAIN2, TROAP, TOGARAM1, PRKCD, DHX16, NUP50, FAM20B, PSD4, EYA3, SLC16A5, EMC2, BDNF-AS, MAPK13,
ARHGAP30, RFWD3, TLE3, ANKRD13A, SCARB2, RAB6A, RWDD1, ZDHHC3, RAPGEF5, ORMDL2, ASF1B, ZEB2, MOSMO, CDCA4, AKAP11, VPS37B, VAPB, DIP2C, TEPSIN, FAM120C, CORO2A, FRA10AC1, RNF44, LINS1, RTN4,
MTA2, TCAF1, ZNF212, ZC3H12B, ZNF271P, CASC15, SBDSP1, ADGRL3, PYM1, GNB2, PRKD2, ARID3A, ZFP28, SH2D3A, NOD2, WASL, DAXX, PTBP3, FANCA, IL1RAPL1, PYCARD, RCC2, NLRP2, TREX1, TRPC1,
OXLD1, SPAG9, JAM3, RABEP1, C1orf198, CHM, TMEM154, GGA3, FAM171A1, FEZ1, ELAPOR2, CRLF3, ZNF470, PEX5L, PLA2G12A, AMDHD2, UNC93B1, DBNDD2, NEGR1, FAM110A, ATG4D, DIPK1A, MYCBP, DCUN1D4, ZNF566,
CNOT11, CHAF1A, GRK2, CYP2U1, TOR4A, RMI2, HDAC3, QARS, CAPG, RNF11, ZNF687, PLP1, RNF40, RPS6KA1, ANKS1B, UBAC2, NAIF1, CNOT10, TAF9B, MVB12B, HACE1, NACAD, RAB30, NFATC2IP, TMEFF1
